Organism: Homo sapiens
Source: Enrichr library Rummagene signatures
Set type: gene sets mined from supplementary tables of open-access papers
Resource: https://rummagene.com/

Labelled up (34):
AP1S3, ARL14, CCR8, CDX2, CIBAR2, COL22A1, COX6B2, CRYBG2, CSF2, DCSTAMP, ESM1, EVPL, FAM216B, HOXB9, HTRA4, KLK6, KLK7, KRT15, KRT19, MAB21L4, MMP10, MMP3, MUC17, NIPAL1, PCSK9,
RASSF6, SACK1B, SDR16C5, SIM2, SLC7A11, SMCO2, TLCD1, TM4SF20, TMEM171

Gene set: PMC7923631-13046 2021 1890 MOESM1 ESM.docx-4-RNA-seq Total Up 180 2
Study: PMC7923631
